CD40LG (Homo sapiens): relations recorded in MSigDB transcription factor motif sets

CD40LG has its expression controlled by AR; ATF2; EGR2; EGR3; EGR4; ELF2; ETS2; ETV7; FOXO4; GABPA; GABPB2; GFI1; HLF; IRF1; IRF7; LEF1; MAZ; MYOD1; NFIL3; PITX2; POU2F1; SOX9; STAT1; STAT5A; STAT5B.
CD40LG has its expression controlled by TCF3; VDR.